regulation of GTPase activity (GO:0043087)
Homo sapiens, miEAA, GO Annotations indirect mature

microRNAs (1078):
hsa-let-7a-5p, hsa-let-7b-5p, hsa-let-7c-5p, hsa-let-7d-5p, hsa-let-7e-5p, hsa-let-7f-5p, hsa-let-7g-5p, hsa-let-7i-5p, hsa-miR-1-3p, hsa-miR-103b, hsa-miR-105-5p, hsa-miR-106a-5p, hsa-miR-106b-3p, hsa-miR-106b-5p, hsa-miR-107, hsa-miR-10a-3p, hsa-miR-10a-5p, hsa-miR-10b-3p, hsa-miR-10b-5p, hsa-miR-1178-3p, hsa-miR-1179, hsa-miR-1180-5p, hsa-miR-1184, hsa-miR-1199-3p, hsa-miR-1199-5p,
hsa-miR-1207-3p, hsa-miR-1207-5p, hsa-miR-122-5p, hsa-miR-1225-3p, hsa-miR-1226-3p, hsa-miR-1226-5p, hsa-miR-1229-3p, hsa-miR-1229-5p, hsa-miR-122b-5p, hsa-miR-1233-3p, hsa-miR-1233-5p, hsa-miR-1234-3p, hsa-miR-1236-5p, hsa-miR-1237-5p, hsa-miR-1238-3p, hsa-miR-1238-5p, hsa-miR-124-3p, hsa-miR-1244, hsa-miR-1245a, hsa-miR-1246, hsa-miR-1249-5p, hsa-miR-1250-3p, hsa-miR-1251-3p, hsa-miR-1253, hsa-miR-1255a,
hsa-miR-1255b-5p, hsa-miR-1257, hsa-miR-125a-5p, hsa-miR-125b-2-3p, hsa-miR-125b-5p, hsa-miR-126-3p, hsa-miR-126-5p, hsa-miR-1260b, hsa-miR-1266-5p, hsa-miR-1267, hsa-miR-127-5p, hsa-miR-1270, hsa-miR-1273h-3p, hsa-miR-1273h-5p, hsa-miR-1275, hsa-miR-1277-5p, hsa-miR-128-3p, hsa-miR-1285-3p, hsa-miR-1287-5p, hsa-miR-1289, hsa-miR-129-1-3p, hsa-miR-129-5p, hsa-miR-1292-5p, hsa-miR-1293, hsa-miR-1294,
hsa-miR-1295a, hsa-miR-1295b-5p, hsa-miR-1301-3p, hsa-miR-1304-3p, hsa-miR-1305, hsa-miR-1306-5p, hsa-miR-1307-5p, hsa-miR-130a-3p, hsa-miR-130a-5p, hsa-miR-130b-3p, hsa-miR-130b-5p, hsa-miR-132-3p, hsa-miR-1321, hsa-miR-1324, hsa-miR-1343-3p, hsa-miR-135a-5p, hsa-miR-135b-3p, hsa-miR-135b-5p, hsa-miR-136-3p, hsa-miR-138-2-3p, hsa-miR-138-5p, hsa-miR-140-3p, hsa-miR-142-3p, hsa-miR-142-5p, hsa-miR-143-3p,
hsa-miR-143-5p, hsa-miR-145-3p, hsa-miR-1468-3p, hsa-miR-146a-3p, hsa-miR-147a, hsa-miR-148a-3p, hsa-miR-148a-5p, hsa-miR-149-3p, hsa-miR-149-5p, hsa-miR-150-5p, hsa-miR-151a-5p, hsa-miR-154-3p, hsa-miR-155-5p, hsa-miR-1587, hsa-miR-15a-3p, hsa-miR-15a-5p, hsa-miR-15b-5p, hsa-miR-16-2-3p, hsa-miR-16-5p, hsa-miR-17-5p, hsa-miR-181a-5p, hsa-miR-181b-5p, hsa-miR-181c-5p, hsa-miR-181d-5p, hsa-miR-1825,
hsa-miR-1827, hsa-miR-183-3p, hsa-miR-183-5p, hsa-miR-185-3p, hsa-miR-185-5p, hsa-miR-186-3p, hsa-miR-186-5p, hsa-miR-188-3p, hsa-miR-18a-3p, hsa-miR-18a-5p, hsa-miR-1908-3p, hsa-miR-1908-5p, hsa-miR-1909-3p, hsa-miR-190a-3p, hsa-miR-1910-3p, hsa-miR-1911-3p, hsa-miR-1912-3p, hsa-miR-1913, hsa-miR-1914-3p, hsa-miR-1914-5p, hsa-miR-1915-3p, hsa-miR-192-5p, hsa-miR-193a-3p, hsa-miR-193b-3p, hsa-miR-195-3p,
hsa-miR-195-5p, hsa-miR-196a-3p, hsa-miR-196a-5p, hsa-miR-196b-5p, hsa-miR-197-3p, hsa-miR-197-5p, hsa-miR-1973, hsa-miR-1976, hsa-miR-198, hsa-miR-199a-5p, hsa-miR-199b-5p, hsa-miR-19a-3p, hsa-miR-19b-3p, hsa-miR-200c-3p, hsa-miR-202-3p, hsa-miR-204-3p, hsa-miR-204-5p, hsa-miR-205-3p, hsa-miR-206, hsa-miR-208a-3p, hsa-miR-208b-3p, hsa-miR-20a-3p, hsa-miR-20a-5p, hsa-miR-20b-5p, hsa-miR-21-5p,
hsa-miR-211-5p, hsa-miR-2110, hsa-miR-2114-3p, hsa-miR-2114-5p, hsa-miR-2115-5p, hsa-miR-2116-3p, hsa-miR-2116-5p, hsa-miR-2117, hsa-miR-214-3p, hsa-miR-214-5p, hsa-miR-215-5p, hsa-miR-216a-3p, hsa-miR-216b-3p, hsa-miR-218-5p, hsa-miR-22-3p, hsa-miR-22-5p, hsa-miR-222-3p, hsa-miR-223-5p, hsa-miR-224-5p, hsa-miR-2276-5p, hsa-miR-2355-3p, hsa-miR-23a-3p, hsa-miR-23b-3p, hsa-miR-23c, hsa-miR-24-3p,
hsa-miR-2467-3p, hsa-miR-25-3p, hsa-miR-25-5p, hsa-miR-2681-5p, hsa-miR-26b-5p, hsa-miR-27a-3p, hsa-miR-27a-5p, hsa-miR-27b-3p, hsa-miR-28-3p, hsa-miR-297, hsa-miR-298, hsa-miR-299-5p, hsa-miR-301a-3p, hsa-miR-301b-3p, hsa-miR-302a-3p, hsa-miR-302b-3p, hsa-miR-302c-3p, hsa-miR-302d-3p, hsa-miR-302e, hsa-miR-302f, hsa-miR-3065-5p, hsa-miR-30a-3p, hsa-miR-30a-5p, hsa-miR-30b-3p, hsa-miR-30b-5p,
hsa-miR-30c-1-3p, hsa-miR-30c-2-3p, hsa-miR-30c-5p, hsa-miR-30d-3p, hsa-miR-30d-5p, hsa-miR-30e-3p, hsa-miR-30e-5p, hsa-miR-31-3p, hsa-miR-31-5p, hsa-miR-3117-5p, hsa-miR-3120-3p, hsa-miR-3122, hsa-miR-3124-3p, hsa-miR-3127-5p, hsa-miR-3129-3p, hsa-miR-3130-3p, hsa-miR-3132, hsa-miR-3133, hsa-miR-3134, hsa-miR-3135b, hsa-miR-3140-3p, hsa-miR-3143, hsa-miR-3144-5p, hsa-miR-3145-3p, hsa-miR-3150a-3p,
hsa-miR-3150b-3p, hsa-miR-3151-3p, hsa-miR-3152-5p, hsa-miR-3153, hsa-miR-3157-5p, hsa-miR-3158-5p, hsa-miR-3160-3p, hsa-miR-3163, hsa-miR-3165, hsa-miR-3166, hsa-miR-3173-5p, hsa-miR-3174, hsa-miR-3178, hsa-miR-3180, hsa-miR-3180-3p, hsa-miR-3180-5p, hsa-miR-3183, hsa-miR-3184-5p, hsa-miR-3187-5p, hsa-miR-3190-5p, hsa-miR-3191-3p, hsa-miR-3191-5p, hsa-miR-3192-3p, hsa-miR-3192-5p, hsa-miR-3194-3p,
hsa-miR-3196, hsa-miR-3198, hsa-miR-3199, hsa-miR-32-5p, hsa-miR-3200-3p, hsa-miR-3202, hsa-miR-320a-3p, hsa-miR-320b, hsa-miR-320c, hsa-miR-320d, hsa-miR-323a-3p, hsa-miR-324-3p, hsa-miR-324-5p, hsa-miR-326, hsa-miR-329-3p, hsa-miR-330-3p, hsa-miR-330-5p, hsa-miR-331-3p, hsa-miR-335-3p, hsa-miR-335-5p, hsa-miR-338-3p, hsa-miR-338-5p, hsa-miR-339-5p, hsa-miR-33a-5p, hsa-miR-33b-5p,
hsa-miR-340-5p, hsa-miR-342-3p, hsa-miR-34a-5p, hsa-miR-34c-5p, hsa-miR-3606-5p, hsa-miR-3609, hsa-miR-361-5p, hsa-miR-3612, hsa-miR-3613-3p, hsa-miR-3614-5p, hsa-miR-3616-3p, hsa-miR-3616-5p, hsa-miR-3617-5p, hsa-miR-3619-5p, hsa-miR-362-3p, hsa-miR-362-5p, hsa-miR-3620-5p, hsa-miR-3622a-3p, hsa-miR-3622b-3p, hsa-miR-363-3p, hsa-miR-363-5p, hsa-miR-3652, hsa-miR-3658, hsa-miR-365a-5p, hsa-miR-365b-5p,
hsa-miR-3662, hsa-miR-3663-5p, hsa-miR-3664-3p, hsa-miR-3666, hsa-miR-367-3p, hsa-miR-367-5p, hsa-miR-3670, hsa-miR-3672, hsa-miR-3678-3p, hsa-miR-3680-3p, hsa-miR-3680-5p, hsa-miR-3681-3p, hsa-miR-3688-3p, hsa-miR-3689a-3p, hsa-miR-3689b-3p, hsa-miR-3689c, hsa-miR-3689d, hsa-miR-369-3p, hsa-miR-3691-5p, hsa-miR-3692-3p, hsa-miR-370-3p, hsa-miR-3714, hsa-miR-371b-5p, hsa-miR-372-3p, hsa-miR-373-3p,
hsa-miR-373-5p, hsa-miR-374a-3p, hsa-miR-374a-5p, hsa-miR-374b-5p, hsa-miR-374c-5p, hsa-miR-376b-5p, hsa-miR-376c-5p, hsa-miR-377-3p, hsa-miR-378a-3p, hsa-miR-378g, hsa-miR-379-5p, hsa-miR-383-3p, hsa-miR-3907, hsa-miR-3909, hsa-miR-3911, hsa-miR-3912-5p, hsa-miR-3913-5p, hsa-miR-3918, hsa-miR-3924, hsa-miR-3925-3p, hsa-miR-3926, hsa-miR-3927-3p, hsa-miR-3928-3p, hsa-miR-3934-3p, hsa-miR-3937,
hsa-miR-3938, hsa-miR-3941, hsa-miR-3942-3p, hsa-miR-3960, hsa-miR-409-3p, hsa-miR-410-3p, hsa-miR-423-3p, hsa-miR-423-5p, hsa-miR-424-5p, hsa-miR-425-3p, hsa-miR-425-5p, hsa-miR-4252, hsa-miR-4257, hsa-miR-4258, hsa-miR-4260, hsa-miR-4263, hsa-miR-4266, hsa-miR-4267, hsa-miR-4268, hsa-miR-4270, hsa-miR-4271, hsa-miR-4275, hsa-miR-4277, hsa-miR-4284, hsa-miR-4286,
hsa-miR-4287, hsa-miR-4290, hsa-miR-4292, hsa-miR-4294, hsa-miR-4295, hsa-miR-4300, hsa-miR-4301, hsa-miR-4302, hsa-miR-4306, hsa-miR-4309, hsa-miR-431-5p, hsa-miR-4310, hsa-miR-4314, hsa-miR-4315, hsa-miR-4316, hsa-miR-4320, hsa-miR-4325, hsa-miR-4327, hsa-miR-4329, hsa-miR-4418, hsa-miR-4423-5p, hsa-miR-4426, hsa-miR-4428, hsa-miR-4429, hsa-miR-4430,
hsa-miR-4432, hsa-miR-4433b-5p, hsa-miR-4434, hsa-miR-4435, hsa-miR-4436a, hsa-miR-4436b-3p, hsa-miR-4436b-5p, hsa-miR-4438, hsa-miR-4441, hsa-miR-4446-5p, hsa-miR-4447, hsa-miR-4451, hsa-miR-4457, hsa-miR-4458, hsa-miR-4462, hsa-miR-4463, hsa-miR-4469, hsa-miR-4471, hsa-miR-4472, hsa-miR-4477a, hsa-miR-4481, hsa-miR-4482-3p, hsa-miR-4483, hsa-miR-4486, hsa-miR-4487,
hsa-miR-4488, hsa-miR-4492, hsa-miR-4493, hsa-miR-4495, hsa-miR-4498, hsa-miR-449a, hsa-miR-449b-5p, hsa-miR-4500, hsa-miR-4503, hsa-miR-4508, hsa-miR-450a-1-3p, hsa-miR-450a-2-3p, hsa-miR-450b-5p, hsa-miR-4510, hsa-miR-4511, hsa-miR-4512, hsa-miR-4516, hsa-miR-4517, hsa-miR-4518, hsa-miR-451b, hsa-miR-4524a-3p, hsa-miR-4524a-5p, hsa-miR-4524b-3p, hsa-miR-4524b-5p, hsa-miR-4525,
hsa-miR-4528, hsa-miR-4529-5p, hsa-miR-4531, hsa-miR-4534, hsa-miR-4537, hsa-miR-4539, hsa-miR-454-3p, hsa-miR-454-5p, hsa-miR-455-3p, hsa-miR-455-5p, hsa-miR-4632-3p, hsa-miR-4632-5p, hsa-miR-4634, hsa-miR-4639-3p, hsa-miR-4640-3p, hsa-miR-4640-5p, hsa-miR-4644, hsa-miR-4645-5p, hsa-miR-4646-3p, hsa-miR-4646-5p, hsa-miR-4647, hsa-miR-4649-3p, hsa-miR-4649-5p, hsa-miR-4651, hsa-miR-4652-3p,
hsa-miR-4652-5p, hsa-miR-4656, hsa-miR-4658, hsa-miR-4662b, hsa-miR-4663, hsa-miR-4665-3p, hsa-miR-4665-5p, hsa-miR-4666a-5p, hsa-miR-4666b, hsa-miR-4667-3p, hsa-miR-4667-5p, hsa-miR-4668-3p, hsa-miR-4668-5p, hsa-miR-4670-3p, hsa-miR-4673, hsa-miR-4675, hsa-miR-4677-5p, hsa-miR-4679, hsa-miR-4680-5p, hsa-miR-4683, hsa-miR-4684-5p, hsa-miR-4685-3p, hsa-miR-4685-5p, hsa-miR-4687-3p, hsa-miR-4691-3p,
hsa-miR-4693-3p, hsa-miR-4695-5p, hsa-miR-4696, hsa-miR-4697-5p, hsa-miR-4698, hsa-miR-4700-5p, hsa-miR-4707-5p, hsa-miR-4708-5p, hsa-miR-4709-3p, hsa-miR-4710, hsa-miR-4713-5p, hsa-miR-4716-3p, hsa-miR-4717-3p, hsa-miR-4719, hsa-miR-4721, hsa-miR-4722-5p, hsa-miR-4723-3p, hsa-miR-4723-5p, hsa-miR-4724-3p, hsa-miR-4725-3p, hsa-miR-4726-3p, hsa-miR-4726-5p, hsa-miR-4728-5p, hsa-miR-4731-5p, hsa-miR-4733-3p,
hsa-miR-4733-5p, hsa-miR-4735-5p, hsa-miR-4738-3p, hsa-miR-4739, hsa-miR-4741, hsa-miR-4742-3p, hsa-miR-4745-5p, hsa-miR-4747-5p, hsa-miR-4752, hsa-miR-4753-3p, hsa-miR-4753-5p, hsa-miR-4755-5p, hsa-miR-4756-5p, hsa-miR-4758-5p, hsa-miR-4762-3p, hsa-miR-4763-3p, hsa-miR-4764-3p, hsa-miR-4765, hsa-miR-4768-3p, hsa-miR-4768-5p, hsa-miR-4770, hsa-miR-4774-3p, hsa-miR-4778-5p, hsa-miR-4784, hsa-miR-4785,
hsa-miR-4786-5p, hsa-miR-4787-5p, hsa-miR-4789-3p, hsa-miR-4790-3p, hsa-miR-4793-3p, hsa-miR-4795-5p, hsa-miR-4796-3p, hsa-miR-4797-3p, hsa-miR-4797-5p, hsa-miR-4798-3p, hsa-miR-4799-5p, hsa-miR-4802-3p, hsa-miR-4802-5p, hsa-miR-484, hsa-miR-485-5p, hsa-miR-486-3p, hsa-miR-487a-3p, hsa-miR-490-3p, hsa-miR-490-5p, hsa-miR-493-3p, hsa-miR-494-3p, hsa-miR-495-3p, hsa-miR-496, hsa-miR-497-5p, hsa-miR-498-5p,
hsa-miR-499a-5p, hsa-miR-5000-3p, hsa-miR-5001-5p, hsa-miR-5002-3p, hsa-miR-5006-3p, hsa-miR-5008-3p, hsa-miR-500a-3p, hsa-miR-500b-3p, hsa-miR-500b-5p, hsa-miR-501-3p, hsa-miR-501-5p, hsa-miR-5010-3p, hsa-miR-5010-5p, hsa-miR-5011-3p, hsa-miR-5011-5p, hsa-miR-502-3p, hsa-miR-503-3p, hsa-miR-503-5p, hsa-miR-504-3p, hsa-miR-504-5p, hsa-miR-505-3p, hsa-miR-505-5p, hsa-miR-508-3p, hsa-miR-508-5p, hsa-miR-5088-3p,
hsa-miR-5089-3p, hsa-miR-509-3-5p, hsa-miR-509-5p, hsa-miR-510-3p, hsa-miR-510-5p, hsa-miR-5100, hsa-miR-511-3p, hsa-miR-511-5p, hsa-miR-512-3p, hsa-miR-512-5p, hsa-miR-513b-5p, hsa-miR-513c-5p, hsa-miR-514a-5p, hsa-miR-514b-5p, hsa-miR-515-5p, hsa-miR-5186, hsa-miR-5189-3p, hsa-miR-5189-5p, hsa-miR-518c-5p, hsa-miR-5192, hsa-miR-5194, hsa-miR-5196-5p, hsa-miR-5197-3p, hsa-miR-519a-3p, hsa-miR-519b-3p,
hsa-miR-519c-3p, hsa-miR-519d-3p, hsa-miR-519e-5p, hsa-miR-520a-3p, hsa-miR-520a-5p, hsa-miR-520b-3p, hsa-miR-520c-3p, hsa-miR-520d-3p, hsa-miR-520d-5p, hsa-miR-520e-3p, hsa-miR-520g-3p, hsa-miR-520h, hsa-miR-524-3p, hsa-miR-524-5p, hsa-miR-525-3p, hsa-miR-525-5p, hsa-miR-526b-3p, hsa-miR-526b-5p, hsa-miR-532-3p, hsa-miR-539-5p, hsa-miR-541-5p, hsa-miR-543, hsa-miR-545-3p, hsa-miR-545-5p, hsa-miR-548a-5p,
hsa-miR-548aa, hsa-miR-548ab, hsa-miR-548ad-5p, hsa-miR-548ae-3p, hsa-miR-548ae-5p, hsa-miR-548ah-3p, hsa-miR-548ah-5p, hsa-miR-548aj-3p, hsa-miR-548aj-5p, hsa-miR-548ak, hsa-miR-548am-3p, hsa-miR-548am-5p, hsa-miR-548ao-5p, hsa-miR-548ap-3p, hsa-miR-548ap-5p, hsa-miR-548aq-3p, hsa-miR-548aq-5p, hsa-miR-548ar-5p, hsa-miR-548as-3p, hsa-miR-548as-5p, hsa-miR-548at-3p, hsa-miR-548au-5p, hsa-miR-548av-5p, hsa-miR-548aw, hsa-miR-548ax,
hsa-miR-548ay-3p, hsa-miR-548ay-5p, hsa-miR-548az-5p, hsa-miR-548b-5p, hsa-miR-548bb-5p, hsa-miR-548c-3p, hsa-miR-548c-5p, hsa-miR-548d-5p, hsa-miR-548f-5p, hsa-miR-548g-5p, hsa-miR-548h-5p, hsa-miR-548i, hsa-miR-548j-3p, hsa-miR-548j-5p, hsa-miR-548k, hsa-miR-548l, hsa-miR-548n, hsa-miR-548o-5p, hsa-miR-548p, hsa-miR-548s, hsa-miR-548t-3p, hsa-miR-548t-5p, hsa-miR-548u, hsa-miR-548w, hsa-miR-548x-3p,
hsa-miR-548x-5p, hsa-miR-548y, hsa-miR-551b-5p, hsa-miR-552-3p, hsa-miR-5572, hsa-miR-558, hsa-miR-5581-3p, hsa-miR-5582-5p, hsa-miR-5583-5p, hsa-miR-5584-3p, hsa-miR-5586-3p, hsa-miR-5587-3p, hsa-miR-5588-3p, hsa-miR-5589-5p, hsa-miR-559, hsa-miR-5590-3p, hsa-miR-5591-5p, hsa-miR-561-5p, hsa-miR-567, hsa-miR-5680, hsa-miR-5683, hsa-miR-5688, hsa-miR-5690, hsa-miR-5691, hsa-miR-5692b,
hsa-miR-5692c, hsa-miR-5693, hsa-miR-5694, hsa-miR-5698, hsa-miR-5700, hsa-miR-5703, hsa-miR-573, hsa-miR-574-5p, hsa-miR-576-5p, hsa-miR-580-5p, hsa-miR-581, hsa-miR-586, hsa-miR-589-3p, hsa-miR-592, hsa-miR-597-5p, hsa-miR-601, hsa-miR-603, hsa-miR-605-3p, hsa-miR-605-5p, hsa-miR-6072, hsa-miR-6073, hsa-miR-6077, hsa-miR-6078, hsa-miR-6079, hsa-miR-608,
hsa-miR-6081, hsa-miR-6083, hsa-miR-6084, hsa-miR-6088, hsa-miR-6090, hsa-miR-612, hsa-miR-6124, hsa-miR-6127, hsa-miR-6128, hsa-miR-6129, hsa-miR-613, hsa-miR-6130, hsa-miR-6131, hsa-miR-6133, hsa-miR-6134, hsa-miR-615-3p, hsa-miR-616-5p, hsa-miR-6165, hsa-miR-619-3p, hsa-miR-619-5p, hsa-miR-620, hsa-miR-623, hsa-miR-625-5p, hsa-miR-629-3p, hsa-miR-637,
hsa-miR-640, hsa-miR-641, hsa-miR-642a-5p, hsa-miR-646, hsa-miR-647, hsa-miR-6499-3p, hsa-miR-6499-5p, hsa-miR-650, hsa-miR-6500-3p, hsa-miR-6501-3p, hsa-miR-6501-5p, hsa-miR-6505-5p, hsa-miR-6506-5p, hsa-miR-6508-3p, hsa-miR-6511a-3p, hsa-miR-6511a-5p, hsa-miR-6511b-3p, hsa-miR-6512-3p, hsa-miR-6512-5p, hsa-miR-6513-5p, hsa-miR-6514-5p, hsa-miR-6516-5p, hsa-miR-655-3p, hsa-miR-656-3p, hsa-miR-658,
hsa-miR-661, hsa-miR-663a, hsa-miR-664a-3p, hsa-miR-664b-5p, hsa-miR-665, hsa-miR-670-3p, hsa-miR-670-5p, hsa-miR-671-5p, hsa-miR-6715a-3p, hsa-miR-6715b-3p, hsa-miR-6716-5p, hsa-miR-6720-5p, hsa-miR-6722-3p, hsa-miR-6726-5p, hsa-miR-6729-5p, hsa-miR-6731-5p, hsa-miR-6732-5p, hsa-miR-6733-3p, hsa-miR-6733-5p, hsa-miR-6734-5p, hsa-miR-6735-5p, hsa-miR-6736-3p, hsa-miR-6737-3p, hsa-miR-6739-5p, hsa-miR-6741-3p,
hsa-miR-6741-5p, hsa-miR-6742-3p, hsa-miR-6743-3p, hsa-miR-6744-5p, hsa-miR-6745, hsa-miR-6746-5p, hsa-miR-6747-3p, hsa-miR-6748-3p, hsa-miR-6748-5p, hsa-miR-6749-3p, hsa-miR-6750-3p, hsa-miR-6751-3p, hsa-miR-6752-3p, hsa-miR-6752-5p, hsa-miR-6753-5p, hsa-miR-6754-5p, hsa-miR-6755-3p, hsa-miR-6756-5p, hsa-miR-6758-3p, hsa-miR-6758-5p, hsa-miR-676-3p, hsa-miR-676-5p, hsa-miR-6760-5p, hsa-miR-6763-3p, hsa-miR-6763-5p,
hsa-miR-6764-3p, hsa-miR-6764-5p, hsa-miR-6765-3p, hsa-miR-6766-5p, hsa-miR-6768-3p, hsa-miR-6768-5p, hsa-miR-6769a-5p, hsa-miR-6769b-3p, hsa-miR-6769b-5p, hsa-miR-6771-3p, hsa-miR-6771-5p, hsa-miR-6776-3p, hsa-miR-6778-3p, hsa-miR-6778-5p, hsa-miR-6779-3p, hsa-miR-6779-5p, hsa-miR-6780a-3p, hsa-miR-6780a-5p, hsa-miR-6780b-5p, hsa-miR-6781-5p, hsa-miR-6783-3p, hsa-miR-6783-5p, hsa-miR-6784-5p, hsa-miR-6785-3p, hsa-miR-6785-5p,
hsa-miR-6786-5p, hsa-miR-6787-3p, hsa-miR-6787-5p, hsa-miR-6788-5p, hsa-miR-6789-3p, hsa-miR-6790-3p, hsa-miR-6790-5p, hsa-miR-6791-3p, hsa-miR-6791-5p, hsa-miR-6792-5p, hsa-miR-6794-3p, hsa-miR-6794-5p, hsa-miR-6795-3p, hsa-miR-6797-5p, hsa-miR-6798-5p, hsa-miR-6799-3p, hsa-miR-6799-5p, hsa-miR-6804-3p, hsa-miR-6805-3p, hsa-miR-6807-5p, hsa-miR-6808-5p, hsa-miR-6809-3p, hsa-miR-6810-5p, hsa-miR-6813-3p, hsa-miR-6814-5p,
hsa-miR-6816-5p, hsa-miR-6817-3p, hsa-miR-6818-5p, hsa-miR-6821-3p, hsa-miR-6823-3p, hsa-miR-6824-3p, hsa-miR-6825-5p, hsa-miR-6826-3p, hsa-miR-6827-5p, hsa-miR-6828-5p, hsa-miR-6829-3p, hsa-miR-6829-5p, hsa-miR-6830-5p, hsa-miR-6831-5p, hsa-miR-6832-3p, hsa-miR-6833-3p, hsa-miR-6836-3p, hsa-miR-6837-5p, hsa-miR-6838-5p, hsa-miR-6840-3p, hsa-miR-6840-5p, hsa-miR-6842-3p, hsa-miR-6842-5p, hsa-miR-6845-3p, hsa-miR-6846-3p,
hsa-miR-6846-5p, hsa-miR-6847-5p, hsa-miR-6848-5p, hsa-miR-6849-3p, hsa-miR-6851-5p, hsa-miR-6852-3p, hsa-miR-6852-5p, hsa-miR-6856-3p, hsa-miR-6856-5p, hsa-miR-6857-5p, hsa-miR-6860, hsa-miR-6861-5p, hsa-miR-6864-3p, hsa-miR-6865-3p, hsa-miR-6867-3p, hsa-miR-6867-5p, hsa-miR-6870-5p, hsa-miR-6871-5p, hsa-miR-6873-3p, hsa-miR-6873-5p, hsa-miR-6878-5p, hsa-miR-6879-3p, hsa-miR-6879-5p, hsa-miR-6880-5p, hsa-miR-6881-3p,
hsa-miR-6883-3p, hsa-miR-6883-5p, hsa-miR-6884-5p, hsa-miR-6885-3p, hsa-miR-6886-3p, hsa-miR-6887-3p, hsa-miR-6889-3p, hsa-miR-6890-3p, hsa-miR-6891-3p, hsa-miR-6892-3p, hsa-miR-6893-3p, hsa-miR-6893-5p, hsa-miR-6894-5p, hsa-miR-6895-3p, hsa-miR-7-1-3p, hsa-miR-7-2-3p, hsa-miR-7-5p, hsa-miR-7106-5p, hsa-miR-7107-5p, hsa-miR-7108-3p, hsa-miR-7110-3p, hsa-miR-7110-5p, hsa-miR-7111-3p, hsa-miR-7111-5p, hsa-miR-7112-5p,
hsa-miR-7113-3p, hsa-miR-7113-5p, hsa-miR-7114-3p, hsa-miR-7151-3p, hsa-miR-7151-5p, hsa-miR-7153-3p, hsa-miR-7154-3p, hsa-miR-7155-5p, hsa-miR-7156-3p, hsa-miR-7157-3p, hsa-miR-7157-5p, hsa-miR-7160-5p, hsa-miR-7161-5p, hsa-miR-744-3p, hsa-miR-744-5p, hsa-miR-760, hsa-miR-761, hsa-miR-762, hsa-miR-765, hsa-miR-766-3p, hsa-miR-766-5p, hsa-miR-767-5p, hsa-miR-769-5p, hsa-miR-7703, hsa-miR-7706,
hsa-miR-7843-3p, hsa-miR-7843-5p, hsa-miR-7844-5p, hsa-miR-7847-3p, hsa-miR-7851-3p, hsa-miR-7852-3p, hsa-miR-7853-5p, hsa-miR-7974, hsa-miR-7977, hsa-miR-802, hsa-miR-8052, hsa-miR-8054, hsa-miR-8055, hsa-miR-8056, hsa-miR-8057, hsa-miR-8059, hsa-miR-8062, hsa-miR-8063, hsa-miR-8065, hsa-miR-8070, hsa-miR-8071, hsa-miR-8072, hsa-miR-8076, hsa-miR-8077, hsa-miR-8079,
hsa-miR-8082, hsa-miR-8083, hsa-miR-8085, hsa-miR-8087, hsa-miR-8089, hsa-miR-8485, hsa-miR-873-3p, hsa-miR-873-5p, hsa-miR-877-3p, hsa-miR-887-5p, hsa-miR-888-5p, hsa-miR-889-5p, hsa-miR-891a-3p, hsa-miR-892c-5p, hsa-miR-9-3p, hsa-miR-9-5p, hsa-miR-920, hsa-miR-921, hsa-miR-92a-2-5p, hsa-miR-92a-3p, hsa-miR-92b-3p, hsa-miR-93-3p, hsa-miR-93-5p, hsa-miR-938, hsa-miR-939-3p,
hsa-miR-940, hsa-miR-95-5p, hsa-miR-98-5p
